Organism: Drosophila melanogaster
Source: Alliance of Genome Resources curated wild-type expression

Genes expressed here (15):
- ey (eyeless): (embryonic stage, immunohistochemistry) PMID:26975248
- jumu (jumeau): (embryonic stage 9, immunohistochemistry) PMID:10887088; (embryonic stage 10, immunohistochemistry) PMID:10887088
- ex (expanded): (embryonic stage, immunohistochemistry) PMID:26975248; (larval stage, immunohistochemistry) PMID:26975248
- unpg (unplugged): (embryonic stage 11, in situ reporter) PMID:1295739
- en (engrailed): (embryonic stage, immunohistochemistry) PMID:26975248
- toy (twin of eyeless): (larval stage, immunohistochemistry) PMID:26975248; (embryonic stage, immunohistochemistry) PMID:26975248
- vg (vestigial): (embryonic stage, immunohistochemistry) PMID:26975248; (larval stage, immunohistochemistry) PMID:26975248
- stg (string): (embryonic stage 9, in situ reporter) PMID:10101114
- cas (castor): (embryonic stage 11, in situ reporter) PMID:1339340; (embryonic stage, transcript expression) PMID:1339340; 1 more
- klu (klumpfuss): (embryonic stage 10, immunohistochemistry) PMID:9192868; (embryonic stage 11, immunohistochemistry) PMID:9192868
- svp (seven up): (embryonic stage 10, in situ reporter) PMID:1295739; (embryonic stage 9, in situ reporter) PMID:1295739; 2 more
- run (runt): (embryonic stage, immunohistochemistry) PMID:26975248; (larval stage, immunohistochemistry) PMID:26975248
- gsb-n (gooseberry-neuro): (embryonic stage 11, immunohistochemistry) PMID:18493305
- ind (intermediate neuroblasts defective): (embryonic stage 9, northern) PMID:9832510
- wg (wingless): (embryonic stage 10, protein expression) PMID:1295739; (embryonic stage 11, protein expression) PMID:1295739; 3 more

Further genes annotated to more specific terms (3):
gsb, hkb, dpn

Structure: neuroblast NB5-3
Neuroblast that delaminates at S1 and generates an SNa motorneuron and intersegmental interneurons (Schmid et al., 1999). In the embryo, one of these cells can be found in each hemisegment from S1-A8 (Birkholz et al., 2013; Urbach et al., 2016). In the larva, it resumes proliferation in at least all thoracic segments and A1-A7 (Lacin and Truman, 2016). The neurons that develop from this neuroblast after larval hatching form postembryonic lineage 5 (Lacin and Truman, 2016).
Identifier: FBbt:00001390
Synonyms: lineage 5 neuroblast; lineage NB5-3 neuroblast; NB 5; neuroblast 5; neuroblast NB5-3; neuroblast vl
Parent terms: is a stage 1 neuroblast; is a segmentally-repeated neuroblast
Child terms with annotated genes: abdominal neuroblast NB5-3 (4)
